12495447-Table2
Homo sapiens, Harmonizome dataset GeneSigDB Published Gene Signatures

Study: PMID:12495447
Link: http://genesigdb.org/genesigdb/signaturedetail.jsp?signatureId=12495447-Table2
Set type: PubMedID
Association: gene-PubMedID associations by PubMedID of publication reporting gene signature
Measurement: association by data aggregation

Genes (20):
- LIM2 (lens intrinsic membrane protein 2)
- NTSR1 (neurotensin receptor 1)
- PTPRCAP (protein tyrosine phosphatase receptor type C associated protein)
- PDE1A (phosphodiesterase 1A)
- SETD2 (SET domain containing 2, histone lysine methyltransferase)
- CDKN2D (cyclin dependent kinase inhibitor 2D)
- SNCG (synuclein gamma)
- DACH1 (dachshund family transcription factor 1)
- PLA2G1B (phospholipase A2 group IB)
- AP4M1 (adaptor related protein complex 4 subunit mu 1)
- GAP43 (growth associated protein 43)
- CPB2 (carboxypeptidase B2)
- AGRP (agouti related neuropeptide)
- UBL4A (ubiquitin like 4A)
- PLCE1 (phospholipase C epsilon 1)
- TMPO (thymopoietin)
- PIBF1 (progesterone immunomodulatory binding factor 1)
- CTSA (cathepsin A)
- MIDEAS (mitotic deacetylase associated SANT domain protein)
- CYP2D6 (cytochrome P450 family 2 subfamily D member 6 (gene/pseudogene))
